Organism: Homo sapiens
Source: ChEA3 tissue library, cervix
Content: genes co-expressed with the factor in samples of this tissue

Co-expressed genes (300):
ZNF398, NUDT13, ZNF767P, APOBEC2, FAM186B, RBM12B, ZNF235, TEX56P, ASB14, ZNF248, TMEM131L, POFUT3, ZNF740, ZBED5, RNF169, KLHL11, LHX4, ZNF623, RGPD8, PMS2, PWWP2A, TSC1, PTCD3, NLK, NEU3,
GPR75, SCO1, SLC10A5, MTERF2, ZNF300, RP11-210N13.1, UBN2, DMXL1, PANK3, ZBTB40, CENPF, POLR1B, PTPN4, RANBP2, ZNF451, ACSBG2, ETAA1, TRIT1, WDR33, PTAR1, AMER1, CCT6A3P, PLEKHA8, ANAPC1, VWDE,
ZNF555, PUS7L, CEP295, SMYD4, ARHGAP21, MKRN2OS, TLL1, ZNF852, RP11-1070B7.3, MCM9, ICE1, RP11-175P13.3, USP24, OTUD3, COG2, ZBTB5, FTH1P24, ZNF37A, ZNF749, ANAPC5, RP11-192M23.1, NDEL1, RP11-568G11.4, B4GALNT2, OTULIN,
VAV3, MRRF, GOLGB1, TSEN2, SETD6, RABEP1, HSPD1P11, DDX17, TARBP1, FANCB, ZNF81, PDE7A, CTB-50E14.5, MBTD1, ZXDA, DOP1A, CHML, RP11-619A10.1, TRAF6, REV1, ZYG11A, CTA-246H3.11, ZNF780B, IL17RB, POGK,
ZSCAN29, FRA10AC1, PRTG, RP1-76C18.1, MED23, PDE6C, KIAA0753, RTL10, ZBTB37, ZNF324B, PIKFYVE, SFMBT1, RRAGB, PAXBP1, PFN1P2, PTCD2, PMS2P3, MRE11, NTAN1P2, LIG3, NR2C2, ALG10B, NUFIP2, VPS54, UBR2,
ZFP62, ZC3H11A, KRIT1, AC024560.3, CEP85, HEMK2, SPATA12, OR7E100P, POTEF, CCNJP2, CNST, PHB1P9, SETD2, PALMD, FAM219B, PDE4D, NFX1, NR2C1, STAG3L4, SIK2, ANKRD61, MSL1, SLIT1, SORBS2, AC013267.1,
TOR1AIP2, RP11-767N6.2, CBX3P3, NKTR, AC092881.1, RIMKLBP2, SRRM5, ZBTB35, LRP6, TUBB4BP2, BIRC6, DGKE, TEX2, ZNF343, LCORL, RP11-241F15.1, ZNF460, RP11-737O24.3, INVS, RP11-325L12.5, PIK3C2A, RP11-493E3.1, LSG1, TASOR2, CEP290,
ZSCAN12, PDCD2, ERCC6L2, PRR14L, ZNF207, ZNF507, TAF1D, RBM15, RP11-365O16.5, COG1, CRYZP1, RPL7P49, ANKRD20A8P, SCML1, CTAGE7P, ATG16L1, SHLD2, TCERG1, MKLN1, PHF3, CCNT1, SLF1, SPICE1, RBM5, FAM106A,
OR1F12P, TAS2R3, ZNF572, KBTBD6, CEP152, FBXO22, DCAF1, POLR3A, LONRF3, RP11-950K24.2, RP3-405J10.5, ZGRF1, PTPDC1, FBXO9, SMIM18, GGNBP2, ACOT8, ZBED8, KDM5A, USP34, RBAK, ZNF202, RP11-474D14.2, LRIG3, FNBP4,
UBR5, TTC17, CEP350, RP11-475E11.2, AMIGO1, ATR, RCOR3, S100G, SLC60A2, SLC5A3, SNAP25, CREBZF, CCDC144BP, KIF24, DCAF13P3, TUT4, ANKRD39, SUGP2, KRR1P1, TXLNG, RP11-203I2.2, RNF138P1, RPEP3, GOLGA2P5, RP11-114F3.5,
KLHL15, RP11-132J14.3, ZBTB34, RP5-1065J22.4, RPL7P46, RNPC3, WDR11, MLH3, DENND11, SCML2, ANKRD36, SMARCE1P1, C11orf16, IL11RA, ZNF251, TRAF5, RAB3GAP2, TTC14, AHCTF1, GAPVD1, SLC25A36, PRKAA2, ZNF324, CTC-422A18.2, CCAR1,
EIF4A2, RP11-322D14.1, PAPPA, PHIP, CDON, MON2, BLTP2, LETMD1, WWC2, WDR35, ATM, RP11-62C3.8, DGCR6, BRWD1, RPL7L1P3, ZNF101P2, MPDZ, RP11-573D15.1, AC026348.1, RP11-477E3.2, YTHDC2, MPHOSPH9, RP5-966M1.4, ZIC5, CNTNAP4

Transcription factor: ZSCAN20 (zinc finger and SCAN domain containing 20)
